Set: Mesial Temporal Sclerosis
Species: Homo sapiens
Database: Harmonizome dataset DisGeNET Gene-Disease Associations
Link: https://www.disgenet.org/browser/0/1/0/C2062593
Set type: disease
Association: gene-disease associations curated from genetic association studies
Measurement: genetic association by data aggregation from genome-wide association and other genetic association studies

Genes (7):
AGT AGTR2 HEMGN PRNP REN SCN1A STK38
